ARID5B (AT-rich interaction domain 5B)
Homo sapiens, TFLink, small- and large-scale evidence

Targets (810):
GNB2, CCDC69, FAM162A, ZNF775, TSC1, TTLL4, SLC35G1, SEPTIN2, MDC1, SLC25A40, GDAP1, ACAP1, ERP44, ARHGAP45, URB1, LAMP1, SMURF2, BCKDHA, ISCU, PIKFYVE, SPATA24, NDUFA9, XPO1, LTA4H, USP14,
DPP9, TRIP11, OR10T2, TTLL9, UACA, ZNF580, UBP1, HARBI1, ERVK3-1, MTFR2, TBC1D10A, RFWD3, MFAP3L, INTS1, ODR4, P2RY8, CTNNB1, MECR, CHMP4B, CCDC171, SLC35B3, OGG1, CD1C, UBB, SMAP1,
PARPBP, SPRYD4, DIPK1A, RNF44, TMEM123, SCAF11, WDR73, GOLT1B, BTBD7, USP48, SEC31A, PPP1R15B, SLC27A5, AP2S1, KHDC4, ANKRD26, COG2, CFDP1, KLHL23, SS18L2, PALD1, NFIA, KLF6, TMEM222, KANSL1,
JARID2, ATAD5, TTC13, TBCD, CTDP1, NDE1, PIAS1, TFAP4, ACAD9, VPS72, CAMK1D, HADH, ATP11A, TBL1X, VAV1, ADAMTS17, PANK2, MPP1, HBS1L, UBQLN1, ADPRHL1, THEMIS, TSPAN5, C8orf44, CDKAL1,
LDLRAD4, PNN, MAPKAPK3, MFSD2A, PIGX, KIAA1143, LMAN2, ANKRD24, INTS3, FBXO15, TPRG1, SH3GL3, IARS1, MAD1L1, GCDH, ZNF76, GATAD2B, C19orf44, SEMA7A, RCE1, DRG2, XYLT1, ORC2, TATDN3, TFB1M,
C10orf143, CDYL, ITPRIP, HIBCH, AP2B1, UCHL5, MAP1LC3B, ARSG, SAAL1, REV3L, MLH1, GMCL1, DTL, TAOK2, YPEL5, FRG1, SCYL3, RLIM, WDTC1, TLE6, PKP4, ACTR1B, C2orf92, ARL2-SNX15, TKFC,
CERS5, GSPT1, ARNT, HTT, DLC1, TOM1L2, PICALM, MZT2B, NOL6, EPM2AIP1, ISY1, INTS7, FBXL19, EEF1AKMT3, CEP89, AHCYL2, WDR74, ZNF570, SFT2D3, ARPC4-TTLL3, BCL9, STAT1, CPAP, PRSS27, NUF2,
AAMDC, LMF2, ELOC, WASL, ARFGAP2, NKD1, MRPL11, VPS53, WASHC2C, HUS1, APH1A, SPOUT1, THAP1, PGM1, CALM2, RTEL1, POMT1, TRMO, CDK6, COX7A2, DHRS4L2, ITGA4, ZNF484, JUN, RPL32,
MRPS31, ZNF74, GTPBP8, SCRIB, MTIF2, MEF2D, PEX7, ZNF688, SMPD3, LZTFL1, EIF2B2, PGK1, BTD, CSKMT, SHOC2, ZCCHC8, XIAP, CFTR, C19orf47, PLOD3, NMT1, COA1, MED13L, METTL21A, JMJD8,
ALDH1A2, GPBP1, STX6, ZNF581, RAB7A, VPS13B, NEIL3, RTTN, SLAMF6, CCDC28B, ALG14, VPREB1, FZR1, TIGD5, ITK, PAAF1, CDC6, SYCE2, ZNF117, PPP3CC, INTS4, CSE1L, ATP6V1D, KIZ, CDC42SE2,
NAXE, PTDSS2, CALM1, RETSAT, RBL1, TCEA1, ITGB2, ARHGEF7, GTPBP3, TMEM115, GVQW3, TRIP4, CACNA2D4, CD2AP, TRIM27, VCPIP1, KIAA0319L, LTN1, MAD2L1BP, DHX38, GFI1B, SUPT3H, ASTE1, RGL4, IDH1,
RFC4, TSPAN3, LARS2, YTHDF2, DZANK1, ZFAND2A, LRRC24, INO80C, INCENP, TRAPPC8, ITGA5, TMEM18, WDPCP, TNFAIP1, UBE2I, COPS5, TXNL4B, RLF, PSME3, ECD, AMBRA1, RNF125, PTPN18, ZNF3, PDK2,
DCAKD, HHIP, DAGLA, DDX23, INO80, SMPD4, NUMB, PHB1, BUB3, ERV3-1, TIMM21, RAB40C, NOSIP, ARHGAP1, PSMD4, FAT1, ZC3H14, PWP1, RPA1, TPR, NSUN6, CCT8, CCDC106, PTPRC, IQGAP2,
CEP192, MFSD1, ESCO2, PRR7, SERF2, IGLL1, ZNF148, CLSTN3, GINS1, RAD51AP1, RB1CC1, HNRNPUL2, RFC2, SGTA, ZFTRAF1, ATP5F1D, H2AC6, JPH1, KIF15, CEP131, DTX1, KBTBD4, PPP1R16B, DFFB, KMT2A,
GARNL3, COX5B, USP22, RARA, ATP5MC1, SUPT4H1, RBM39, SLC38A2, BAG3, TVP23B, MSL1, DPH1, CSPP1, RAF1, DENND1B, HDGF, NFKBIA, CDK5RAP1, FAHD1, NUP37, VRK1, PPFIBP2, ADAR, ATAD3A, USP8,
SH3TC1, ZNF611, RCOR3, EXOSC5, HDLBP, TBPL1, YARS1, STIM1, C16orf46, NDUFS3, SPON2, LIPT2, PKM, PRRC2A, ARRDC2, RNASEK, CCDC174, RIMOC1, CNEP1R1, GALNT6, S100PBP, PDE10A, ADAT3, DNAJB4, MOB3A,
CEP104, DBF4, CCDC12, ZNF586, INVS, ACTN1, VTA1, HIGD2B, SKA1, C19orf38, ZNF286A, TRAFD1, UNC79, NFATC1, CRK, EXOSC9, FIS1, PRKCH, FBXO31, RSBN1, BBS1, FAM149B1, HNRNPR, VGLL4, PARP2,
BOD1, ABCF2, FXYD2, MDH1, ZW10, PHF1, UBALD2, BBS4, APOLD1, AHI1, TADA3, SLC26A2, PLD3, PPP2R2A, RPS26, PRKCI, PRPSAP1, GBA1, UBXN4, IL9R, LAT, COX7A2L, FBXO45, RSL24D1, GPSM2,
KBTBD7, RETREG2, DDB1, STK17B, SCAMP4, CTSG, MRPL24, FNTB, PI16, RPL29, SLC44A1, GIPC2, MED6, TTC9C, ARV1, ZC3H18, KEAP1, MTPAP, MTFR1L, RNF121, TAB1, ZNF408, RPS6KB1, AHCTF1, HIKESHI,
VPS13C, TCF4, SPAG5, EIF4A2, MED27, STAU2, NR1D1, DGKA, CDCA2, PNISR, S100Z, TRAPPC10, PRR5L, GRAP2, ZNF37A, TCTN1, TMED1, MPND, JADE1, CCDC15, ZFP14, KIAA0232, TRIM33, ILF3, GUSB,
TXNDC15, KMT5B, IRF2BP2, KHSRP, ZNF569, METTL1, ZNHIT1, BRD3OS, PCLAF, GID4, NT5E, TADA1, FAM168B, CHMP7, MAPDA, SOX6, IMPDH2, SFR1, SPPL3, FBXW11, INKA1, TNFRSF14, NCAPH2, PRDM1, MIX23,
EIF2A, SSBP2, MBD6, PA2G4, IRF2, ZBED4, RNF215, ATP2C1, DIABLO, VIM, ASXL1, RECQL, EFCAB14, CCDC148, CBR4, AKAP13, ANKMY2, H4C1, POLD3, TMEM70, ELMOD3, TSEN2, PUM2, SLC25A15, EXOC5,
CLTC, RPL18, MEPCE, SAXO6, VPS45, MAP2K2, HSDL2, BRD10, CEP19, MBD1, MFAP1, PAXBP1, AKAP3, RPL21, CDKN2D, MYO1G, IER2, SEPTIN9, PPP1R12C, MRPL53, MASP2, PDHA1, STAP2, IRX5, WDR1,
ATXN2, ZNF416, ZNF414, WASHC4, MX2, ATF5, TUBD1, RPGRIP1L, ZNF641, SNX16, FERRY3, LCMT1, CCDC66, KCNN2, SUPT5H, DMWD, ZCCHC2, TMEM94, B3GALNT2, BORCS7, TOP2A, ODAD1, PSMD1, LCMT2, RPS16,
ARL2, GPHN, GOT2, NCDN, KDM3A, CHERP, XRCC5, FUBP1, C6orf89, NDST2, RPLP0, CAPN15, GET1, EIF2S1, SPHK2, C9orf72, FBXL18, LIN37, IGF1R, CXCR3, GPR160, ZNF773, CALM3, CRBN, GATB,
NEK11, MYORG, H2BC4, MTIF3, PTPN6, ARHGAP4, CELF2, CDC25B, CARF, DNM2, STAT2, C11orf98, SPIDR, FAAP24, WDR53, TSSC4, MADCAM1, DBF4B, UBA52, ATPAF2, ARPC4, RGS5, CDC16, ATP5MJ, ALKBH7,
UGCG, COPS4, HLTF, OGFR, SLC39A3, PDS5A, TBL1XR1, PFAS, ADAM10, ATXN2L, CENPE, APBB1, EIF4G3, SLA, MAX, COA4, ACTR1A, NIPA1, IGHV3-64, CLUH, NUCB2, LNPEP, MAEA, HDAC7, RSF1,
MCM3, SIRT6, TRBV27, MRPS16, SLC33A1, ORMDL3, FOS, DFFA, CALR3, CHCHD3, NIPA2, RNF227, CNIH1, DDX4, CLIC4, TTC17, CD226, GPANK1, PAK1, IVNS1ABP, CSNK2B, ZNF714, ARRDC4, TRA2A, ST3GAL2,
DR1, POLR3F, FDX2, AAAS, SCAF1, CABIN1, NSL1, DIAPH3, CSTF2T, ATG13, NRAS, DDIT3, TDRD3, FOXN3, MYOM2, ARHGAP15, ATG101, HNRNPUL2-BSCL2, NAT14, IFT56, SERP1, TRBV13, FAR1, RHOH, PLEKHH3,
UQCC1, NREP, MCM10, NUP214, B4GALT1, RPS15, CSTPP1, POLD1, PHF23, PEX26, IARS2, FTO, MTERF4, CALCOCO1, PIK3R1, NONO, TMX1, MTPN, IPO9, EGR3, GATAD2A, CDCA3, PRRG2, GOLM2, BZW2,
IFT20, GFM1, EEF1D, FBXL9P, SLC25A53, NICN1, HAGH, MRGBP, THAP12, ICAM2, GTF3C5, KCTD9, ZYG11B, OTUD5, PLEKHG2, DHDDS, SMOC1, CNPY3, ST3GAL1, CNPPD1, AP5M1, BORCS7-ASMT, PARN, TMPO, KIFC2,
ZNF175, RNASEK-C17orf49, KRI1, FDPS, PHC3, TOP1MT, WDR87, HEG1, SMAD3, CTU1, SIPA1L3, FLAD1, ASPSCR1, BECN1, TMEM208, B3GAT1, REXO4, CACNB3, REPIN1, RO60, RTEL1-TNFRSF6B, HACL1, DGLUCY, ANKRD28, SART3,
E2F7, CCDC88C, RFX2, SLC25A12, TRIM13, STMN3, GM2A, DRC3, PLA2G6, BBIP1
